# cuneate nucleus, left

Organism: Homo sapiens
Source: Harmonizome dataset Allen Brain Atlas Adult Human Brain Tissue Gene Expression Profiles
Set type: tissue
Association: gene-tissue associations by differential expression of gene across tissues
Measurement: gene expression by microarray

High expression (1381):
MYO1A, HOXA7, RGS5, SRC, INHBB, PTGDR2, HERC2P2, LINC00997, KLC1, MTND4P12, ROBO4, FGR, TDRD10, CLEC1A, CEACAM1, IGF1R, AFAP1-AS1, MEX3D, TIE1, PARP12, GUCD1, GK5, SLC7A5, ATP2A1, MFSD2A,
RERGL, GBP4, SLC38A5, OR6C74, FAM95B1, KCNQ1DN, ESRRA, PACS2, COL18A1, EMILIN2, XAF1, KCNC4, RNF126, C8orf82, CBX2, STK40, FILIP1L, RPL23AP53, HRH4, KRTAP20-1, HSPC081, RASSF8, TRIM8, SLCO2B1, ANKRD18A,
ZNF707, IL4R, ST6GALNAC1, IGFBP7, HOXD1, HOXB3, IL15RA, AGPAT3, FLJ23867, SEC14L4, TAFA5, LINC02914, PLEKHG1, SLC5A4, FER1L4, OR6C65, CMYA5, UBALD2, APOL3, HSPA12B, POLR3D, ANGPT4, TBC1D8, CA5B, RFX5,
OR6C76, NOSTRIN, HOXB6, VASP, TMEM204, GRB14, SPINK8, ZNF407-AS1, CAVIN1, PODXL, DLL1, SLC39A8, LOC100190986, BRD2, CPLX1, TTC4, SCD5, OR5AP2, H2AX, SLC3A2, CABCOCO1, PLCL1, DIRAS1, LGALS9B, HOXA5,
HOXD8, RHBDL3, HCAR1, TTBK2, FERMT1, ITPR3, LOC728743, GHRL, TMEM143, ENGASE, SYT2, TOR4A, ZNF385A, FOXC1, UTRN, DMRT1, CYYR1, GBA3, FYCO1, TRAK2, CDA, MFNG, TFPI, ITIH5, KLHL21,
PLCD3, DLC1, IL10RB, GIMAP5, TMEM45B, INPPL1, ANGPT2, SAMD4A, TMEM63B, CALCRL, GAREM2, F10, ELOVL7, RABEP2, CTTN, EPB41L1, JPT2, PARD6G, ZZEF1, PARP14, AQP6, GLRA1, RBMS3, MROH5, ACSL5,
MYL2, NDST1, MBOAT1, SPSB1, FLI1, PPP1R3D, IL3RA, ABCG2, CEP164, SLC25A29, MAP3K20, POM121C, MIR3667HG, ACTMAP, CLDN5, PDCD6IP, DOCK6, BORCS8, IFI44, HCCAT5, NET1, EIF2D, LOC401021, YBX2, ADGRF5P2,
SH3PXD2A, ABTB2, MROH7, KANK3, ACVRL1, EPSTI1, HCG22, ACAN, C11orf24, SMG5, SOD3, MORC1, KIZ, STX16, PRX, PIP, CHKA, MTMR4, GIMAP6, A2M, EDN3, NACC2, SOX13, LOC644450, NOTCH4,
LIMD1, AIM2, BST2, TP53INP2, RBMS2, KCNQ1OT1, INVS, EIF2AK1, TBC1D4, ASB5, SCN4B, COL14A1, TTC7A, ITPR2, DBX2, ETS1, HOXB4, ABCA9, CDK18, RELL1, MVK, NEAT1, OAS2, SPIRE2, RASSF2,
SLC2A1, ATP10B, CORO1B, SLC16A4, LINC02381, RAB11B, OSCAR, IFIH1, POLR2C, OAS3, LEMD2, NFE2L1, CCIN, BACE2, VSIG10, LOC100129434, ZNF366, ARHGEF15, COBLL1, MVB12B, ACR, DESI1, TNKS, NRBP2, HLA-C,
OR2B2, TMEM191A, VCF1, HOXD3, LOC100288560, TNIP2, OR13C4, RAB7B, COL4A3, OLFML2A, CD4, UBE4B, EPAS1, UEVLD, CARD14, KCNJ10, ITGA5, IFNGR1, ZNF731P, SOX17, GPCPD1, RHOBTB2, CCL25, CHADL, FAM194C,
PCSK5, IFNAR2, PMAIP1, MTMR10, FAN1, HEG1, FFAR4, ITPKB, SP100, FTH1P20, SASH1, MICALL1, FOXL2, STN1, RETNLB, SLC35G3, RERG, MYOZ3, ASAP3, RPS6KA2, PCDH12, PHYHIPL, AADACL3, MYLK2, LRRFIP2,
PAX8, SEMA7A, USP35, HTR3C, SNX24, PRELID3A, USF2, TMEM44, LOC100240734, ADGRF5, ABCA6, PAQR6, RIN3, BCL6B, RECQL5, PPP1R14B, SYNM, LOC401131, C1orf174, SLC52A3, NME8, SLC1A7, SLC20A2, SIPA1L2, SIRT2,
PTPRB, CXCL3, SCLY, LZTS2, FOXL1, SLC35E3, GNRHR, MAFIP, C6orf47, VAMP1, LAMC3, FLJ12825, IFI44L, PECAM1, SEMA3G, SLC6A13, SURF2, HERPUD1, TKTL1, ENTREP3, ATF4, CDCA3, WASF2, RCAN2, MAN1B1-DT,
DLX3, SECISBP2L, CCDC141, SERPINB9, HOXA4, PPP1R12B, FOXF1, PSKH1, HCP5, FAM184B, SLC7A2, DNAJC22, HAVCR2, SGCD, PARP9, CDR2L, PBLD, LRP4, RAC3, CCNI2, DST, HOXB2, IL32, ILRUN, FAM181B,
CCR3, ADGRA2, LRCOL1, HOXA3, USB1, RBM28, KLK15, ARMH4, MTURN, NEFH, ERVV-1, TNS2, KCNE4, MYCT1, IFI27, OR5K3, MXRA5, KRT78, SZRD1, MAGEB1, ZNF664, MOSPD1, WNK1, HOXA2, SNX1,
DYM, FOXQ1, ASB18, DHCR24, CARD10, ITCH, FHDC1, HMGXB3, LOC100240735, SALL3, BTNL9, SHISA6, CCDC88A, SIGLEC15, TNFRSF12A, B3GALT4, NOS3, RTL3, HSPB6, ARL8A, URM1, LGI4, KATNIP, CC2D1B, C1orf198,
B2M, MDM2, PGPEP1, UMOD, BATF2, ACSBG1, DTX3L, PEX10, FN1, IFITM1, GAS6, EFNA1, C1orf226, PAQR4, WNT11, ERG, TNIP1, SLC22A23, DOCK9, MIER2, SPATA32, FNTB, GJA9, LINC-PINT, ROBO3,
CRIPTO, CLEC2B, MYO9B, ZBTB1, PYGM, PEX5L, GPAT3, PTBP1, FHIP2B, PLA2G7, SYPL1, EMC10, USP17L8, KCNV2, KLF2, RAI14, SCARB1, NDE1, EHF, ADAM15, TANC1, HDAC1, IRAK3, GNG7, LRRC66,
CASP10, USP53, PRELID2, PPARD, SNPH, COXFA4L2, SH2D2A, MBD2, ATL3, KDSR, FANCI, USP31, TCF3, GMNC, TRIM56, ZBTB47, CPT1A, TAP1, TMSB4XP8, TMEM125, VEGFC, PKP4, ARHGAP31, OSBPL6, NIBAN2,
PTPRH, TAB3, CMTM3, P2RY14, FAM234A, ABCB1, APOL2, FRMPD3, TOMM20L, SYCP1, SHROOM1, EMCN, KMT5A, RASSF4, ARHGAP17, IL31, RNF213, SKAP1, PLEKHF1, GALNT15, COL12A1, SALL1, APOLD1, KLK6, SLC5A6,
LAMP1, POLR3G, NFKBIA, CETP, MPP1, COL4A4, MARCKSL1, SPECC1, DPYSL5, GIMAP7, MGAT5, SRP14P1, MEGF6, ST3GAL4, SYNJ2, SANBR, BMP6, ENTPD5, CCDC15, SLC7A1, C2orf72, TLCD3B, BCAS1, GIMAP8, FAM161B,
ID1, FSTL1, GAS2, ITGA1, DIPK2B, TMEM63A, KRTAP5-1, FLT1, KIR2DL4, ELF1, ASPRV1, GATAD2A, ZBTB37, TJAP1, KCNJ16, PCSK6, TFEB, DDR1, SLC16A5, GJC2, SIPA1, CXCL6, SAMD9, RAPGEF3, EYA2,
DUSP22, SCAMP4, CLIP2, CUEDC1, SMIM10, UBOX5, NEFM, MX2, HAGLR, IRF2, TNFRSF21, UACA, ARID5A, C18orf54, DDX60L, ABHD5, GGT5, ACOT11, PALD1, HLA-E, DTNB, MYO1E, CD59, TBX1, H1-7,
MAP3K8, NAV2, CYB5R3, SLC66A3, TCF7, AKR1B10, OR10V1, NKX2-2, SESN2, EIF5AL1, FUBP3, NPRL3, RASGEF1B, INKA1, WWC1, IER2, GPD1, KIFC3, ACTL6A, PREX1, FAM199X, SLC38A3, GIMAP4, SWSAP1, CHD6,
MLKL, LINC01521, LOC284412, ANXA5, CLCA1, RORC, RELT, POMT2, CASKIN2, SLC15A3, LINC02693, NKX3-1, CPOX, EFS, SGK1, ZBED1, TLN1, CASS4, UBA3, NAA25, GLIPR2, CCDC166, AFAP1L1, HEPACAM, FAM111A,
PCP4L1, WDTC1, CD8B, ARHGAP23, ADAMTS4, ZKSCAN1, TNFRSF10A, FHOD3, PLA2G12B, CD34, C11orf96, FA2H, MOBP, LINC02907, ZNF684, PEDS1, PNKP, ADAM7, ARHGAP39, NIPAL4, HIGD1B, NRG1, CA5A, WDR45B, CMTM5,
ATP1A2, ITIH6, GAFA1, HAND2, SLCO3A1, PNP, ACVR1, LSS, PPP1R3B, FOXF2, INTS13, EML2, SLC7A7, CSPG4, TMEM165, MOCS1, TRIP10, POMGNT1, FMOD, CARMN, KRTAP5-4, SACS, PCTP, RAPGEF5, BIRC7,
RFFL, ADRB2, NSMCE2, LRRN1, OTUD6A, OSBPL5, KANK1, MAP4K4, SLC19A4P, DYNC1LI2, INA, NOC3L, ZCCHC24, MYL12A, ARHGEF10, LOC283701, SEMA4D, HSBP1L1, TBC1D9B, SLC6A12, CDHR1, GIMAP1, CFAP184, TBC1D12, KCNH2,
KDR, TESK2, TMEM37, HIP1R, EHD4, CRIPTO3, GPR157, SNCG, ALDOB, AHNAK2, ZNF705A, UBAP1, RRAS, LTBR, LAMB2, WWC2, LIPC, OR1K1, OR2T6, FHL5, CLCF1, UBE2O, SLC16A6P1, PRELP, SLC48A1,
PEAR1, TPP2, PAQR8, CDC42BPA, ECSCR, SNX29, LGALS9C, ZEB2, COL16A1, OR2A14, SYT11, APCDD1, AIF1L, NUMA1, TLL2, SERTAD1, LDLRAD4, ALDH3B1, OGDH, SMARCA4, TMC6, PNPT1, ANKRD40, SUPT20H, LPP,
VPS18, CARNS1, C10orf53, TMEM139, ARHGEF37, PADI2, ASCL1, CARD6, DLG5, SLC45A3, FAM215A, GM2A, SIM2, CENPK, ERRFI1, KCNN4, CHIA, ESAM, SQLE, CYP3A43, LIMS2, TOM1L2, WFDC10B, NES, PLOD3,
CLEC2L, GGT8P, NCBP3, LBR, SPP1, TNS1, MTF1, LETM1, CEP104, APCS, TMC7, SCAF1, POU4F1, FLJ38576, TRIM38, ROM1, SCRT1, IRAK1, SNAP23, SERPINH1, HDAC7, C8orf74, PDCL, KIF23, SERPINA6,
CYP11A1, ACRBP, CHST14, LINC01061, PDCD1, LILRB2, PLEKHB1, XPNPEP3, PLCD1, CDS1, LAP3, STK3, TTLL5, LMO2, AASS, CADM4, CHRNA2, NHERF2, SDHCP2, SLC35F6, ADGRF2P, TJP1, NOTCH1, NBPF4, SLC35A4,
SGPP2, MITF, TTTY13, NEK3, TMEM184B, DCAF12L2, NID2, GAB2, ANXA3, PRMT3, PLAT, KIF1C, SPRR1B, ADIPOR2, OLMALINC, CLEC14A, NAGLU, ADGRL4, RAB20, FGFR2, IL20RB, OR1D5, ATP10A, LIPE, EPB41L3,
GNG5, GRAP, CFAP144P1, RHOB, LOC391722, ATP1A3, PLSCR1, MX1, VEZF1, HHEX, RNF144B, QSOX1, RFX2, C1QTNF1, HMCN1, ARRDC2, ZNF592, LOC100128843, UGT8, AFDN-DT, ATOSB, FGD5, IRF7, HES1, VASH1,
KATNAL2, LOC254028, ATP11A, RASGRP3, RNASE2CP, CDK2AP1, CCDC102A, KCNJ2, RSPO4, CLDND1, SHROOM4, MBNL2, SEPTIN10, TMEM243, LILRB3, CEP85, TRIM35, CYP2J2, ANP32BP1, CST7, MTHFD2, RNF125, CAV2, MATN1-AS1, ADM,
IDH3G, CAV1, SPN, CDT1, AK2, TMSB4X, MCL1, RHNO1, RDH16, SLC9B1, SNX27, MINK1, FCGRT, MUC3A, SLC16A6, BOK, DMRTA2, OR8B8, ATPAF1, CRYBA2, TMTC4, S100B, ZNF646, CCRL2, MYO1H,
EBP, GLUL, RRN3P2, TDH, LOC729305, CDKN1C, KIF5B, DYTN, LOC100130938, FMNL2, ITPRIPL2, TGFBI, PPIC, ZNF224, LRRC63, SP140L, CNTNAP4, OR9A2, KXD1, CLIP4, CSAG4, MYO3A, LINC01002, GPR3, OTUD7B,
LOC728533, NFKBIZ, RGS3, CD320, CACNA2D4, SLC6A9, PFDN1, LYLDT1, SPACA3, CKMT2, TRPV5, LHPP, ICAM2, FAM90A12, AFF1, TMEM217, RCL1, TMEM117, KANK4, ADCY4, PPP1R10, CCDC68, CLN8, LOC389834, BCL2L12,
ITGA8, PCDHB19P, HDAC2, MOB3B, LGALS14, DMRTC2, NCAPH, MED11, KIF13B, TSPAN8, CYTH1, ZNRF2, KRT83, C20orf96, LAMA4, MIR646HG, PRDM11, SCML1, OR2H2, ENG, PXK, LITATS1, CHST3, SLC25A19, LRRC58,
CCDC150, UBE2G1, BCDIN3D, LRRC52, ZNF705D, MSI1, DDX11L2, AP4E1, NKX6-2, KCTD21, LOC284648, HIC1, GSN, SPOCK2, HOMEZ, PFKFB3, EPN3, USP30-AS1, IFI16, RAMP3, HMG20B, IRAK2, CASP4, LMTK1, RCC2,
FZD4, MGC12916, PLIN3, RRP1B, FOXS1, DENND2A, SMG1P5, TEX46, WWC3, LRP5, A2ML1, CAPN2, SLC9B1P1, ERLN, MTA2, HLA-J, MRPL19, ZFYVE27, STBD1, CDK6, SIGLEC8, USP6NL, CERS2, UBE4A, APIP,
BCL2L11, ZNF688, RTKN, FAM178B, S100A10, ADH1C, FMO5, MMP19, FRAT2, HEBP1, MATN3, KCNK5, ZSWIM6, DEFB124, LOC730234, TRPM6, SENP5, MCM7, LMCD1, MYBPC3, BGN, APLN, LIMCH1, SNTG2, HRCT1,
CGB5, FGD4, OR13H1, LINC01126, S100A5, PARPBP, LPAR6, ESYT2, PAQR5, MYH9, CCM2L, CENPB, DSP, LRP1, GNAI3, AEN, MMP25, PRKCSH, KCTD18, ANXA2R, MYBL1, GPR37L1, PIP4K2A, IRF9, ZBTB3,
SMO, PODN, RPP25, CYSLTR2, TARP, MYC, NIPA1, DNM2, USHBP1, MSTO1, ADAM19, PTMA, LFNG, NFATC4, PDZD8, TF, ADPRH, TACC3, ZFP36, MYORG, CERS1, CAVIN2, PNPLA1, PLEKHA4, CARD9,
NOTUM, FRYL, SELPLG, SOX18, ZNF146, ABHD12, PLEKHG3, PDE8A, MPDU1, RBM19, ATP1B2, MRPS27, PPTC7, ECE1, SIKE1, ZNF271P, MOGAT1, TES, MTHFSD, HCN4, ACKR4, RHBDF1, SH3TC2, FOXD4L4, H2AC6,
ACP4, GSTT1, FIRRE, GLTP, MUSTN1, SSUH2, UBA7, HMSD, RTP4, RAB3GAP2, POC5, STX2, NEFL, DNAJC1, UBTD1, FBXO32, STARD8, KLF3, THOC6, ZDHHC9, PML, ANLN, NPVF, ITGAV, PPP1R27,
PPP1R36, CNTROB, CNTN2, COL9A3, DAB2, TLCD2, HOXB7, HCN2, LRRC46, OR6K2, BACE1, FOXA2, PTPN21, GAB1, PLEKHG2, LOC100289058, INHBA, SLC5A11, UGT2B10, RGS13, CRTC3, ANKRD22, GPANK1, DTX2, CTBP1-DT,
C12orf76, KCTD7, ABHD16B, PABPC4L, IBSP, BEST1, LOC100129455, TJP3, SLC27A1, DNHD1, VRK2, GNPTG, NCOR2, PLA2G4F, PLCXD2, FAAH, CTNNA3, SLAIN1, PDGFRB, ZNHIT1, HS3ST3B1, ZSWIM8, DIP2B, PXDC1, FTMT,
OR7E36P, TBC1D22A-AS1, SESTD1, DEXI, ACBD5, PLCD4, TGFBR2, KYNU, PACSIN2, JCHAIN, SMARCC1, ZDHHC12, ARHGAP21, PRELID3B, TAL1, CRIPAK, HRC, OR7E24, USH1C, ZFP36L1, NDRG1, CDK5R2, LDB3, KRTAP3-1, MAB21L2,
ODAPH, HAPLN2, MBP, TDRD3, TOP1MT, ABL1, NECAP2, HTRA3, TBXA2R, ACY3, PFKFB4, UBE2D3, CSH1, SLC22A12, HEY2, DYRK4, CSF1, ZNF101, TRADD, CCNY, NT5DC1, LOC100130691, RAB5C, SAMD9L, SPATA13,
LOC100507530, NPHS2, RBMS1, LGI3, ADAM10, RPP38-DT, MAP3K11, FGF10, CNN2, NKD1, LOC645195, ZNF488, TMBIM1, WFS1, SLC38A12, SMC4, CNDP2, RNASE13, AKT1S1, MARVELD2, PADI6, SERTAD2, SLC24A1, OLIG3, SSX2B,
ABCA2, KIF11, GPIHBP1, ADAMTSL4-AS1, MTFR1L, MT1F, CALM2, SLC12A2, SRD5A1, BCL3, AMD1, CCDC159, ADCY9, TAAR8, TMEM201, CRYAB, OCLN, ZNF324B, CCNE2, KCNH8, PHAF1, CPPED1, GDPD4, NOP9, USP38,
OSR2, QKI, SAMD8, VAMP3, DYSF, IFI30, SNX18, MMP15, SORT1, CRYBG3, TGFB1, F2RL2, CCDC69, LOC100129034, CALML3, ARHGAP42, OR2L2, USP18, SYT15, SLC7A14, SPMAP2, GNA12, LOC646513, TRIM2, TBX2,
DPEP2, LRP10, OR1J4, AQP1, GALK2, OR2T12

Low expression (238):
LTA4H IMMP2L POLR2J4 AASDH GSPT2 MED6 GTF2E2 DNAJC3-DT ILF3-DT RNGTT SRRD RRAGB EID2B SMYD3 TOMM5 MAGEH1 RARS1 NOPCHAP1 COPRS TSTD1 TMEM263 TYW2 RSL24D1 SRSF9 BRCC3
NIPSNAP3B HIKESHI METTL5 CMSS1 SLC25A14 MAGED1 METTL13 LDHA COPS4 SNRPEP4 SMAD4 SPIN2B SAP130 DCP2 H4C5 CHAMP1 PHOSPHO2 MBIP BEX2 ATP23 PDCD2L DNAJA1 TMEM9 RPF2 B3GNT1
EXOSC4 RRAGD IMMP1L MAGEF1 POP4 RPS21 DRAP1 MRPL57 UBQLN2 HEXB MRPS23 DYNLT2B RPL35A TFPT PTGR1 PIGX ZDHHC17 SLC35B1 MACROH2A1 FIG4 GABRB1 RNASEH2B PKIA LKAAEAR1 KIFBP
TCEAL5 LSM10 TRAPPC6B RSL24D1P11 TAF9 DNPH1 PSMB5 B3GALNT1 PDCD6 CD200 SNAPC5 PEX11A SNUPN COA6 POLR1E CCT4 ZDBF2 ZNF549 CNOT7 H4C13 GDF10 ZNF780A ZNF287 FXYD6 CEP43
LCLAT1 TADA1 ATF2 FBXO6 EIF3E CUL2 GEMIN6 CSTF3 PHF23 ORC5 UFC1 SNU13 GABRA1 ADPRM TMEM160 KBTBD7 SSTR5 UCHL3 RCN2 NDUFS6 ZNF793 DCTN3 UBL5 MYEF2 CAPS2
H4C3 CDO1 ZNF627 CSNK2B CASD1 XKR4 GSTA4 ATP5IF1 C22orf39 COX7A2 RRAGA PPOX UGCG ERGIC3 CUL4B LOC344382 PWP1 ZNF540 SEC61G ATP5MG NDUFC2 H4C2 PLPP5 ZNF567 DZIP3
BID CCT7 GAP43 PSMA5 TSN FEM1B MEA1 BRMS1L ADSL ANKRD46 MOB4 PLXNC1 NMB PJA1 ASPHD2 CHCHD2 EIF2S1 SYT4 CFAP20 TMEM205 DDAH1 ZNF527 PSMA1 PSMB6 ICE1
VRK3 DRG1 NISCH CLPP NEDD8 HAGH NLE1 NSD3 CHID1 SELENOH CITED1 NDUFA13 PSMD2 RAE1 UBE3A PSMD14 GRINA ACVR2A RELN TSPYL4 PLPBP RNF112 ZNF483 PHF14 MPHOSPH6
DENR CEP15 ANAPC11 MOCS2 YME1L1 PRMT5 GABRG2 EEIG2 DYRK1A GPM6A RPL36 PLEKHA5 SMG8 PRNP TEX10 UQCRC2 FAM185A ZNF177 GLRX5 POLB CHUK TRMT10C NCBP2AS2 SUPT3H VPS37D
RNF6 TMEM59L C12orf57 TGS1 AP4B1 TPK1 YARS2 SLC35G2 DDX25 BRD8 SF3B2 HDX WDR17
